GeneRIF Biological Term Annotations
Organism: Homo sapiens
Source: Harmonizome
Statements describing functions of genes distilled from biomedical publications

## prap1
proline-rich acidic protein 1.  (NCBI Entrez Gene Database, 118471)
Genes: MAD1L1, PRAP1, TP53

## sem
Genes: CRP, GIPR, JMJD1C, LEP

## husk
A usually dry or membranous outer covering (as a pod or hull or one composed of bracts) of various seeds and fruits. (BRENDA Tissue and Enzyme Source Ontology, BTO_0000609)
Genes: ACACA, CDKN1A, PRKAA1, TP53

## cggbp20
Genes: CGGBP1, FMR1

## cyp2a69
Genes: CYP2A6, GSTM1

## krasdyrk1b
Genes: DYRK1B, KRAS, SHH

## xti
Genes: XYLT1, XYLT2

## psf1
Genes: GINS1, GINS4

## xpchr23b
Genes: XPA, XPC

## alpha8
Genes: APEX1, ITGA8

## piwil4
piwi-like RNA-mediated gene silencing 4. PIWIL4 belongs to the Argonaute family of proteins, which function in development and maintenance of germline stem cells (Sasaki et al., 2003 [PubMed 12906857]).[supplied by OMIM, Mar 2008] (NCBI Entrez Gene Database, 143689)
Genes: AGO2, AGO4, CDKN2A, PIWIL4, TP53

## abetaos
Genes: APP, DRD1, DRD5

## interictal
Genes: ADCYAP1, CACNA1A, ENO2, MMP9, NPPB, S100B

## xenoestrogen
Genes: ESR1, ESR2

## sbk1
SH3 domain binding kinase 1.  (NCBI Entrez Gene Database, 388228)
Genes: SBK1, SBK2

## mllt1
myeloid/lymphoid or mixed-lineage leukemia (trithorax homolog, Drosophila); translocated to, 1.  (NCBI Entrez Gene Database, 4298)
Genes: KMT2A, MLLT1, NRXN1

## tnik
TRAF2 and NCK interacting kinase. Germinal center kinases (GCKs), such as TNIK, are characterized by an N-terminal kinase domain and a C-terminal GCK domain that serves a regulatory function (Fu et al., 1999 [PubMed 10521462]).[supplied by OMIM, Mar 2008] (NCBI Entrez Gene Database, 23043)
Genes: CD40, RAP2A, TNIK

## p361l
Genes: GAA, SPAST

## arl16
ADP-ribosylation factor-like 16.  (NCBI Entrez Gene Database, 339231)
Genes: ARL16, RIGI

## gill
A paired respiratory organ in fishes consisting of gill filaments on the gill arch in the posterior portion of the head and usually providing the primary exchange of gases between the blood and the surrounding water. (BRENDA Tissue and Enzyme Source Ontology, BTO_0000518)
Genes: FXYD2, UTS2

## tfmediated
Genes: F3, TFPI

## gpr146
G protein-coupled receptor 146.  (NCBI Entrez Gene Database, 115330)
Genes: GPR146, INS

## rerg
RAS-like, estrogen-regulated, growth inhibitor. RERG, a member of the RAS superfamily of GTPases, inhibits cell proliferation and tumor formation (Finlin et al., 2001 [PubMed 11533059]).[supplied by OMIM, Mar 2009] (NCBI Entrez Gene Database, 85004)
Genes: CRABP1, ESR2, GRP, RERG

## panx3
pannexin 3. The protein encoded by this gene belongs to the innexin family. Innexin family members are known to be the structural components of gap junctions. [provided by RefSeq, Jul 2008] (NCBI Entrez Gene Database, 116337)
Genes: GJA1, PANX1, PANX2, PANX3

## mpzl1
myelin protein zero-like 1.  (NCBI Entrez Gene Database, 9019)
Genes: MPZL1, SRC

## gna12
guanine nucleotide binding protein (G protein) alpha 12.  (NCBI Entrez Gene Database, 2768)
Genes: GNA12, PMS2, RBAK

## tmf1
TATA element modulatory factor 1.  (NCBI Entrez Gene Database, 7110)
Genes: CYBB, TMF1

## xlp1
Genes: CD226, CD244, KLRK1, SH2D1A

## xanthurenic
Genes: SLC22A6, SLC22A8

## chibby1
Genes: CBY1, CTNNB1

